CREB3L2 (cAMP responsive element binding protein 3 like 2)
Homo sapiens, DoRothEA, low-confidence levels D and E

Confidence scale: A (highest, curated) to E (lowest, predicted from motifs or co-expression)

Confidence E, positive mode of regulation (765):
AARSD1, ABHD14B, ABHD2, ABL1, ACADM, ACAP3, ACBD3, ACKR5, ACR, ACTA2, ACTB, ACTN1, ACTN4, ACVR1, ADAMTSL3, ADCY9, ADGRA3, AEBP1, AFAP1, AK1, AKAP12, AKR1A1, ALCAM, ALDH18A1, ALDH1A1,
ALDH1A3, ALDH1L2, AMOTL1, AMPD2, AMY1A, AMY2A, ANGPTL8, ANK3, ANKRD1, ANKRD13D, ANKRD62, ANO6, ANO9, ANTXR1, ANXA5, ANXA6, AOC3, AP2B1, APBB1, APBB2, APLP2, AQP6, ARCN1, ARF4, ARHGAP6,
ARHGEF10, ARHGEF10L, ARHGEF3, ARIH1, ARIH2OS, ARL1, ARL13B, ARL3, ARMC6, ARMCX3, ARNT, ARSG, ARSJ, ASAP2, ASAP3, ASCC3, ASPHD1, ASS1, ATP11A, ATP13A1, ATP1A1, ATP2A2, ATP6AP2, ATP8B2, ATPAF2,
ATRN, ATXN7, AXL, B3GALNT2, B4GALT2, BACE1, BBS7, BCL11A, BCOR, BEND3, BEX5, BICD1, BID, BLOC1S1, BLTP3B, BMAL2, BMP8B, BNIP3L, BNIP5, BPNT2, BRD9, BRIX1, BRSK2, BTBD7, BTG3,
C11orf24, C17orf75, C1orf87, C1R, C1S, C2CD4A, C9orf43, CA13, CABLES1, CADM1, CALD1, CALHM2, CALU, CAP1, CBS, CBX1, CC2D1A, CCDC30, CCDC9, CCKBR, CCL14, CCR6, CD44, CD63, CDC27,
CDC50A, CDH11, CDK14, CDK17, CDKL1, CDKN2D, CDR2, CELSR1, CELSR3, CFAP276, CFAP90, CFAP97, CHADL, CHD4, CHL1, CHSY1, CKM, CKMT2, CLCC1, CLIC4, CLMP, CNKSR3, CNN3, CNTN1, COG5,
COL12A1, COL18A1, COL1A2, COL20A1, COL4A1, COLEC12, COPA, COPB1, COPB2, COPG1, COPS7A, CPE, CPQ, CPT1C, CRISP2, CSGALNACT2, CSMD1, CTBP2, CTHRC1, CTNNA1, CTNNA2, CTSZ, CUEDC2, CXCL16, CYP2C18,
CYP2C19, CYP7B1, CYRIA, DAP, DCLK3, DCLRE1B, DCTPP1, DDAH1, DDX18, DDX42, DDX52, DDX59, DDX6, DERL3, DGKI, DHCR7, DLC1, DMD, DNAAF5, DNAH3, DNAJB9, DNAJC1, DNAJC3, DNER, DNM1L,
DOCK10, DOCK6, DOK6, DOK7, DPH5, DYM, DYNLT3, ECD, EEF1D, EEIG2, EFEMP1, EHBP1, EIF2AK3, EIF2AK4, ELAPOR1, ELP6, EMID1, EMILIN1, EML1, ENAH, ENHO, ENKUR, ENOX1, ENPEP, EPB41L3,
ERC1, ERF, ERLEC1, ESYT2, EXT1, EXTL2, FAAP20, FAM107B, FAM114A1, FAM120A, FAM174C, FAM193B, FAM217B, FAM3C, FAM78A, FAM90A1, FARP1, FASN, FASTK, FAT1, FBF1, FBN1, FBXO32, FGF14, FGF2,
FGFR1, FGL2, FICD, FKBP10, FKBP11, FKBP14, FKBP7, FLYWCH1, FMOD, FN1, FNDC3A, FNDC3B, FNDC7, FOXC1, FOXH1, FOXO1, FOXP3, FRA10AC1, FSTL1, FTSJ1, FZR1, GADD45G, GALNT10, GANAB, GAS7,
GASK1A, GDI2, GEM, GEMIN5, GEMIN8, GET4, GFPT1, GGACT, GID4, GKN1, GLG1, GLIPR1, GLIS3, GLRX5, GMPS, GNA12, GNB1, GNG12, GNL3, GOLGA2, GOLGA5, GOLM2, GP5, GPM6B, GPR107,
GPRC5A, GRIA1, GRIP2, GUK1, H2BW1, HACD3, HARS2, HEPH, HIF3A, HNRNPA0, HNRNPF, HNRNPK, HNRNPR, HOOK1, HSPA13, HSPB6, HSPG2, HTR6, HYCC1, IDO2, IFT52, IGF2BP1, IGF2BP3, IGFBP2, IL34,
INF2, INHBA, IQGAP2, IRAG1, IRAK4, ISG20, ISOC2, ITGA9, ITGB1, ITGB3, ITGBL1, ITPRIPL1, JAM3, JMJD6, JPH1, JPT2, KANK1, KATNIP, KAZN, KCNH4, KCNJ2, KCTD10, KCTD20, KDELR1, KDELR2,
KDELR3, KIAA1210, KIF2A, KRT86, KSR1, LACRT, LAMC1, LARP1B, LATS2, LAYN, LDLRAD2, LHFPL2, LIG3, LIMA1, LIMS1, LINGO3, LMAN1, LOX, LPAR1, LPCAT2, LPIN2, LRP6, LRRC56, LTBP1, LTBP2,
LYSMD3, MAFG, MAGED1, MAGEH1, MAGT1, MAN1A2, MAN2A1, MAP4, MAP7, MAPRE1, MATN4, MBNL2, MBTPS1, MCAM, MCRS1, MCTP2, ME3, MESD, METTL21A, METTL23, MFN2, MICAL2, MICAL3, MID1, MLIP,
MLKL, MMP2, MMP21, MNT, MORF4L2, MPG, MPZL1, MRPL15, MRPL3, MSN, MTA1, MTF2, MTMR12, MUC5B, MVK, MX2, MXD1, MYADM, MYH10, MYH9, MYLK, MYO1D, MZB1, NAALADL2, NAP1L5,
NAV1, NAV2, NCLN, NDEL1, NECAP2, NEK6, NFYB, NKX2-2, NME2, NOP56, NOTCH2, NPAS1, NPPA, NPR3, NPTX2, NRAS, NRG2, NRP1, NRP2, NT5DC3, NT5E, NUCB2, NUCKS1, OAF, ODC1,
OGFR, OLFM2, OLFML3, OPLAH, OSGIN1, PAICS, PAPPA, PARVB, PARVG, PBRM1, PCDHB12, PCDHB16, PCDHB3, PCDHB4, PCDHGA3, PCDHGA4, PCSK7, PDE4B, PDIA3, PDIA4, PDIA5, PDLIM3, PDLIM4, PDLIM5, PDPN,
PER3, PFN2, PGAP1, PGK1, PGM3, PGR, PGRMC1, PHF20, PHKG1, PI4KA, PICALM, PIEZO1, PIEZO2, PIGK, PITPNM1, PJA2, PKD1L2, PKD2, PLA2G6, PLCB2, PLCB4, PLOD2, PLPP5, PLS3, PLSCR4,
PLTP, PMP22, PMPCA, POGLUT2, POGLUT3, POTEG, POTEH, POTEM, POU3F1, PPA1, PPA2, PPAT, PPFIA4, PPIB, PPP1R13B, PPP1R9A, PPT1, PRDM5, PRDX4, PRICKLE3, PRKAR1A, PRKCE, PRNP, PRPS1, PRPS2,
PRR29, PRRC1, PRUNE2, PSD3, PTGDS, PTGFRN, PTK6, PTPA, PTPN3, PTRH1, PXDN, QRFP, QTMAN, RAB23, RAB31, RAB40B, RAB6A, RAD54L, RAI14, RAMP2, RAP1B, RAPGEF3, RASSF8, RBMS1, RBMY1B,
RECK, REEP3, RELN, REXO1, REXO2, RFC4, RFFL, RHBDD1, RHBDD3, RHCG, RIBC2, RIDA, RIPK4, RIPOR3, RMP64, RNF121, RPP25L, RRBP1, RSPH10B, RSU1, RYBP, S100A14, SAMD4A, SAP25, SCARB2,
SCN5A, SDC2, SEC22B, SEC23A, SEC24A, SEC24D, SEC31A, SEC63, SELENOS, SEPTIN11, SEPTIN2, SEPTIN9, SERPINA5, SERTAD2, SFI1, SFXN2, SGCE, SGTA, SGTB, SH3BP1, SH3BP4, SH3BP5, SH3RF1, SHROOM3, SIGIRR,
SIN3B, SIX4, SLAMF8, SLC12A8, SLC16A1, SLC16A2, SLC17A2, SLC25A10, SLC25A31, SLC26A5, SLC2A10, SLC30A7, SLC33A1, SLC35D4, SLC37A3, SLC38A5, SLC39A11, SLC39A14, SLC39A7, SLC39A8, SLC41A2, SLC43A1, SLC45A2, SLC46A3, SLC47A2,
SLC4A2, SLC6A15, SLCO4A1, SMC1B, SMIM12, SMIM14, SNX5, SNX9, SPAG9, SPARC, SPATA13, SPCS2, SPRED2, SRM, SRP19, SRPRA, SSPN, SSR1, SSR3, ST3GAL1, ST3GAL3, STK33, STT3A, STXBP2, SYCP2,
SYNE1, SYNJ2, SYT11, SYTL2, TBC1D24, TBX1, TCEA3, TCERG1, TCF12, TCF7, TCL1B, TDRD1, TDRD9, TERT, TESK2, TET2, TEX30, TFG, TGFB1, TGFB2, TGFBR1, THBS2, TIGD5, TIMM10B, TIMP2,
TLL2, TM9SF3, TMC8, TMCO4, TMED10, TMED7, TMEM18, TMEM184A, TMEM214, TMEM248, TMEM263, TMEM39A, TMEM40, TMEM50A, TMEM9, TMEM98, TNC, TNS3, TOP1, TOR1A, TPM4, TRABD2A, TRADD, TRAM1, TRAPPC9,
TRIM7, TRMT2A, TRMT44, TRPM2, TRPS1, TSC22D2, TTC16, TTC17, TTYH1, TUBA1C, TWSG1, TXNDC15, TXNDC5, UBR1, UGGT2, UNC119, UQCR11, USO1, USP11, USP12, USP14, USP3, USP43, UST, UTP11,
UTS2, VASN, VASP, VCAN, VCF1, VCL, VDAC2, VGLL3, VIM, VIPAS39, VPS13D, VWA2, WDR1, WDR43, WDR7, WDR81, WFS1, WIPF1, WLS, WWC3, WWTR1, YAP1, YIPF2, YIPF6, ZBTB11,
ZBTB38, ZC3H11A, ZCCHC7, ZDHHC9, ZEB1, ZEB2, ZFYVE21, ZFYVE28, ZIK1, ZNF23, ZNF460, ZNF536, ZNF580, ZNF609, ZNF675
